Organism: Arabidopsis thaliana
Source: miEAA, miRBase Seed family mature

microRNAs (2):
- ath-miR5595a
- ath-miR5995b

microRNA set: CAUAUGA
